Organism: Drosophila melanogaster
Source: Gene Ontology annotations
Aspect: biological process
Evidence codes: IBA biological aspect of ancestor

Genes annotated directly: involved in, IBA (4):
- spn-D (spindle D)
- Rad51D (Rad51 recombinase D)
- Xrcc2 (X-ray repair cross complementing 2)
- spn-A (spindle A)

GO term: DNA strand invasion
The process in which the nucleoprotein complex (composed of the broken single-strand DNA and the recombinase) searches and identifies a region of homology in intact duplex DNA. The broken single-strand DNA displaces the like strand and forms Watson-Crick base pairs with its complement, forming a duplex in which each strand is from one of the two recombining DNA molecules.
Identifier: GO:0042148
Synonyms: Rad51-mediated strand invasion; strand invasion
Parent terms: is a DNA metabolic process; part of DNA recombination
